hypoxanthine salvage
Pseudomonas aeruginosa PAO1, Gene Ontology annotations

Any process that generates hypoxanthine, 6-hydroxy purine, from derivatives of it without de novo synthesis.

Identifier: GO:0043103
Parent terms: is a purine nucleobase salvage; is a hypoxanthine biosynthetic process
Aspect: biological process
Evidence codes: IBA biological aspect of ancestor; IEA electronic annotation

Genes annotated directly (1):
- PA0148 (adenosine deaminase): involved in, IBA; IEA
